Gene-disease associations from all sources, text mining included, DisGeNET
Organism: Homo sapiens
Each line gives the genes, then the name.

CACNA1G -> Myokymia of eyelid
MPZ, PMP22 -> Myokymia, Generalized
HMGA2, C9orf92 -> Myolipoma
PTGS2, SCD -> Myopathic Ophthalmopathy
FLAD1, ETFDH, PNPLA2, DMD -> Myopathy with Abnormal Lipid Metabolism
ACTA1 -> Myopathy, Actin, Congenital, With Cores
ACTA1, IRF6, GRHL3 -> Myopathy, Actin, Congenital, with Excess of Thin Myofilaments
CNTN1 -> Myopathy, Congenital, Compton-North
TTN, TTN-AS1 -> Myopathy, Early-Onset, with Fatal Cardiomyopathy
MYH7 -> Myopathy, Hyaline Body, Autosomal Recessive
GFER -> Myopathy, Mitochondrial Progressive, With Congenital Cataract, Hearing Loss, And Developmental Delay
BAG3 -> Myopathy, Myofibrillar, Bag3-Related
LDB3 -> Myopathy, Myofibrillar, Zasp-Related
FHL1 -> Myopathy, Reducing Body, X-Linked, Childhood-Onset
FHL1 -> Myopathy, Reducing Body, X-Linked, Early-Onset, Severe
MYMK, STAC3 -> Myopathy, congenital nonprogressive with Moebius and Robin sequences
CRP -> Myopericarditis
TRPM1, SERPINF1, PNPLA2 -> Myopia, Progressive
SCO2 -> Myopia, susceptibility to
KIF11, PLK3, CREBZF, TMTC3 -> Myopic astigmatism
PLXNA2 -> Myopic conus
KCNMA1, MMP2, MYP2, GJD2 -> Myopic macular degeneration
MYP2, OCA2, MT1DP -> Myopic traction maculopathy
TNF -> Myosarcoma
COL6A2, COL6A1, COL6A3 -> Myosclerosis
COL6A2 -> Myosclerosis, Autosomal Recessive
IGHG1, IGHG2, IGKC, IL1RN, TARS1 -> Myositis, Focal
IGHG1, IGHG2, IGKC, IL1RN, TARS1 -> Myositis, Proliferative
MSTN, C2orf88 -> Myostatin-related muscle hypertrophy
CLCN1, SCN4A -> Myotonia Levior
SCN4A -> Myotonia aggravated
SCN4A -> Myotonia of the face
SCN4A -> Myotonia of the jaw
SCN4A -> Myotonia of the lower limb
CLCN1, SCN4A -> Myotonia of the upper limb
CLCN1 -> Myotonia with warm-up phenomenon
DMPK, MBNL1, SCN4A -> Myotonic Phenomenon
MTM1, MAMLD1 -> Myotubular Myopathy with Abnormal Genital Development
TSHR, TPO, TRH -> Myxedema
IGSF1, TPO, TSHR, DUOX2 -> Myxedema, Congenital
